# Membranes

Organism: Homo sapiens
Source: miEAA, miRWalk Organs mature

microRNAs (17):
hsa-miR-15a-5p, hsa-miR-210-3p, hsa-miR-92b-3p, hsa-miR-338-3p, hsa-miR-204-5p, hsa-miR-21-5p, hsa-miR-30b-5p, hsa-miR-29a-3p, hsa-miR-146a-5p, hsa-miR-185-5p, hsa-miR-1-3p, hsa-miR-128-3p, hsa-miR-151a-3p, hsa-miR-182-5p, hsa-miR-509-3p, hsa-miR-155-5p, hsa-miR-320a-3p
